Organism: Homo sapiens
Source: Enrichr library BioPlex 2017
Set type: proteins that physically interact with the named protein or belong to its complex
Resource: http://bioplex.hms.harvard.edu/

Genes (11):
- ARMC8 (armadillo repeat containing 8)
- CLTCL1 (clathrin heavy chain like 1)
- GID4 (GID complex subunit 4 homolog)
- PDIA5 (protein disulfide isomerase family A member 5)
- PRKAA1 (protein kinase AMP-activated catalytic subunit alpha 1)
- PRKAB1 (protein kinase AMP-activated non-catalytic subunit beta 1)
- PRKAG1 (protein kinase AMP-activated non-catalytic subunit gamma 1)
- UBB (ubiquitin B)
- UPP1 (uridine phosphorylase 1)
- ZER1 (zyg-11 related cell cycle regulator)
- ZYG11B (zyg-11 family member B, cell cycle regulator)

Set: CUTA
